Organism: Homo sapiens
Source: Harmonizome dataset DepMap CRISPR Gene Dependency
Set type: cell line
Association: gene-cell line associations by sensitivity of cell line to gene knockdown
Measurement: relative cell proliferation

Genes (758):
NCEH1, PORCN, COL5A2, RAB32, GPRC5A, SCP2, WLS, RNF146, PLOD2, EVPLL, KLRF2, AGR2, ZC3H15, PEX3, PEX2, PLCL1, ELANE, RC3H2, FZD5, SPATA7, DRGX, ACBD5, THYN1, ZNF575, ACSM1,
DOK6, UBD, PLEKHA6, TTLL1, PEX26, XBP1, FA2H, CALCRL, ONECUT3, ZMYND19, NR6A1, ADAM22, ZKSCAN3, DNAJC21, S100A16, PEX5, ZNF280C, CYP39A1, TRIM4, PEX12, THAP7, TMTC1, LTBP2, OR51E2, CDH1,
KRTCAP3, IPO8, AVPI1, ADGRL2, ABCD1, ZDHHC17, ZNF75D, ANKAR, CSNK2A1, OR52E8, RELCH, EHF, ANKMY2, OR52E6, EPN2, TTLL4, ITPR2, ELAPOR2, PHF20, PRKACB, ZNF219, MKNK2, PEX39, FUT5, MUC21,
PEX19, CAPN2, ZDHHC16, FITM2, PRKCA, HSD17B4, IGF2BP3, FOXD3, JAML, ZHX3, SSTR4, SLC26A8, NUP37, TUBB6, DCTPP1, TLE3, CST11, FUZ, RGL3, FEV, SREK1IP1, TLCD3B, COL24A1, BANK1, SLC66A3,
ADCY6, PRR23C, GNPNAT1, PRCD, OR1L6, EID1, WNT8A, EPS8L2, FCER2, IFNA6, LAMP5, DMRT2, C16orf78, CDK13, COL7A1, GRM8, MYL12B, CRYAB, WDR17, KRTAP21-2, MAP2, TBC1D24, OR5H14, PRAMEF4, ZBTB1,
CDK15, PTGIR, SLK, TASOR2, REPS1, HOXA1, PRKN, ID1, GXYLT1, OR10G3, ITGA1, EBF4, SLC9A8, CBARP, ATP5MC3, MAGEB2, CCL28, HLF, ZNF576, GALE, TMC8, SAT1, SPEN, UBE2K, TMEM248,
HEBP1, PEX10, RIOK3, KHDRBS1, ARG1, CLDN4, PDK4, OR51B5, FAS, ACOX1, GPRASP1, GIPR, POGK, PTTG1IP, GPR50, TFF2, CTAG2, GRK2, ADAMTS8, ZNF479, PWWP3B, PCBD1, GNA13, MUC7, C1GALT1C1,
MYL6, UBXN11, ZFAND3, OR4N5, LRIT3, UTRN, ZNF524, PRRG1, ZP1, CD302, ZNF585A, FBXL3, PPP1R35, B3GALT1, TCF7L2, KRTAP22-2, TBC1D4, WNT7B, ETS1, OSBPL8, GPR135, NANOGNB, ANXA13, NMUR2, NIPAL1,
SLC23A3, FUT1, VASP, PATJ, SH2D4A, ELK3, FKBP10, ADAMTS4, SPACA4, DHX29, PCBD2, CORO2A, EPB41L4A, ZBTB7B, BEX4, SORCS3, ZNF746, SLC44A1, PSORS1C1, MDFI, UBQLN3, SPEG, SEMA4F, CLDN5, TEAD3,
FXYD2, PEX13, PEX11B, SPATA31E1, PCDHB4, BMAL2, CEP152, HOXC5, NTN5, GTF2IRD1, IL23A, MTCH2, PEX6, QDPR, PCDHGC5, MESD, KRTAP12-4, TXNDC15, KRABD2, IRGQ, GOLM1, C3orf22, FAM124B, SLPI, HLA-E,
PRPSAP2, DNAJC2, TBL2, SLC35B4, SPATA45, CAAP1, ANKRD22, SYCE1L, CFAP20DC, OR2B3, PRR14, ANKRA2, ZNF443, PHF1, SKOR1, RHBDL3, OR10A7, ISL1, PIP5K1C, ITIH6, ESRRG, SHPRH, KIF2A, TPH2, TENT5B,
CCDC160, CCDC185, SH3PXD2A, EEA1, CHSY3, ARMC9, CYP2A6, DHRS7B, SENP1, DUSP4, CAPRIN2, DNAJB13, TMEFF2, ASXL3, PEX1, AKR1C2, VPS4B, ZNF623, ANKRD17, COQ8B, SLFN5, FEM1C, IVNS1ABP, EPN1, EPO,
LPAR3, TTC7A, ZSWIM4, FLACC1, GANAB, DVL1, UBE2V2, CMAS, CYB5R4, DPY19L1, NCOR2, NRXN1, STARD13, STON1, TENT4B, TRPV1, ZNF707, FAM110C, GTF3C6, HYLS1, SP6, MAPK7, APH1A, PRKX, TNKS2,
UBE4B, COL4A1, ARHGAP26, SLC39A9, PARD6B, INKA1, LRG1, ACRV1, IFNA21, TMEM141, RERG, MDH1B, ABI1, STK16, SLC16A5, CREBBP, FAM234A, LYPLA1, SMCR8, SLC39A4, PCGF1, OR6K2, TRAPPC12, ARHGAP27, SCAF4,
RASEF, TCEA2, MCOLN2, CTNNB1, NUP188, CRYGC, MPI, FKBPL, XYLB, SNCA, GDF5, GPR85, CELF3, CLEC12A, SH2D7, TSPAN7, CFAP410, SCT, FAHD2B, PIGA, RAB41, S100A1, DUSP28, CRACD, LPCAT3,
MXI1, C12orf71, OR10J5, IDNK, ADCY8, PTGS2, LMF1, MYO15A, PTHLH, KLHL25, RUNDC3B, CD40, GORAB, CD300LD, GABRA6, KIAA1586, MEIS3, GPX6, FOXP3, DUSP12, NLRP2, STK39, MPRIP, LARP4B, KDM3B,
PON3, SP9, PMFBP1, MOGS, ATP7A, ST3GAL1, CCNI2, MIDEAS, HNF1B, GGNBP2, MAGT1, SEPTIN9, DTD1, R3HCC1, HTN3, GID8, CNOT10, SUPT3H, AKT1S1, LENG9, TOPAZ1, FAM3C, VWA7, INSL5, OLFM3,
ANGPTL8, ITGA3, BCAP31, CDKL3, PON2, PHYHD1, UFSP2, JAG1, C2CD2L, TGIF1, RMDN1, UAP1, USP6NL, CENPO, KLHL42, ZFP37, PRR3, MLIP, RGL2, ACSM3, HDAC7, WDR89, AIG1, ABCB1, RAPGEF3,
SEZ6L, DOLPP1, NKX2-2, GPR17, RLF, PPP4R3B, STT3A, OR2V1, WDFY1, CYP2W1, OR14I1, OR8B3, HMSD, SOX9, HIBCH, EPS8L3, LARP1, NOMO1, ELAVL3, SYDE1, PPP4R1, CKAP2L, CLDND2, STAP2, RPRD2,
SYTL3, SOCS6, DHRS11, TCTA, RHBDD2, SPATC1L, FNBP1L, PEX16, BLM, ACOT2, JMJD1C, OR1F1, CASP4, TOR1B, MED23, SHOX2, DENND1A, WDR38, CABCOCO1, ALDH1A3, ADGRB3, SLC22A23, ZFP3, MEF2D, HAT1,
MAP3K6, SFT2D2, CAPNS1, LRRC56, MCTP1, MAP3K3, L3MBTL2, TGFBR3, DCK, KLHDC4, STAB1, SCRN3, ABCA10, HNRNPF, COL17A1, HS6ST2, ACOX3, DEFB131A, PLK3, SCARF1, C9orf85, VMAC, EYA2, UBE2Z, SELL,
PDE12, KLF3, FLAD1, SCAPER, DYNC1I1, KRABD5, TDRD5, TGM6, SCAND1, ASTN2, LHFPL4, CDK5RAP3, MYO16, TIMM17A, ARMCX5, ODF4, TBC1D25, RBIS, C1orf122, ERP27, TG, E2F5, H3C11, GUCY2D, ALKBH7,
SESN3, PTOV1, PGP, SCX, FUCA1, VAT1, FOXO3, PLA2G2A, NCOA1, CEP120, BZW2, NFIC, STYXL2, SRI, BLOC1S6, RBM18, PTGES3, TOP1MT, SALL2, RBM34, CTTN, PMM2, SAMD9, NLGN1, COL4A6,
HMMR, PEX14, GPR173, IFI16, THRSP, PITRM1, TMEM158, NCOA6, TSPAN8, PQBP1, SDS, MARK2, SLC17A3, IL12RB2, TRIM62, ALG6, FIG4, CRISP1, TSKS, CD58, ITGB1, ANKRD39, PHF6, HOXC9, TRIM65,
MAB21L4, DCAKD, OR13C8, FGFR1OP2, BTC, CCDC25, MCCC1, NUDT8, TMEM270, PYY, COX8C, DEPDC7, GLG1, HNF4G, PPP2R2A, ENTPD7, GSTCD, MAP3K10, RNF215, HSF5, TSTD1, ZNF189, CSDE1, NHLH2, C2CD3,
CD2, WASF2, SLITRK3, UBE3C, KIF17, LEAP2, TYR, BAZ1B, DPH6, YLPM1, YTHDF2, EDEM3, FBXW10B, ZFP91, PALMD, CORO6, MVP, CTBP2, FBXO11, CIMIP2B, TMEM210, TLK1, SDHAF3, SOX10, SDR42E1,
CENPP, CRYAA, BAG6, LY6G6C, HCFC2, PARD6A, KCNJ5, KLF9, KRT14, PLPPR5, CDHR4, MGAT1, TJP1, TMEM47, CXCL8, TRIR, MLXIPL, DDX31, CXCR5, NR1H2, KCNC3, INSM2, CHST9, LRRC47, ATP8A1,
CERS2, WNK4, DIAPH1, OSCAR, SRPK1, OR51B4, CCT6B, GPR151, PNRC2, GFRA1, PABPC3, STON2, SH3BGRL3, GPR39, ARVCF, OR10A2, PLEKHH2, SDCBP2, RSPO2, POLM, APOO, MMP16, POLE3, SFRP1, GLCCI1,
GSDMC, ADSS1, ITPR3, OR1M1, IL17C, PARD3, CHD8, CDR2L, RHOV, H4C2, SELP, NLRP6, XDH, KRTCAP2, TLE5, CD8A, CERT1, MNT, RBM12B, NAA30, PTRH1, VSTM2L, MAPK13, TEDC1, IDI2,
UBXN4, PIGQ, HOXA11, MED13, PYCR3, ERCC6L, PIAS1, MAP7D2, PKN2, ADGRG2, NMRAL1, EDC4, PIH1D2, PGPEP1, EN2, TENM1, OR52A1, SLAMF6, BICD2, WIPI2, VPS4A, C19orf25, ZNF227, ITGB4, PAXIP1,
TBL1XR1, MYO7B, ECHDC1, UFL1, CMTM4, ONECUT2, HSBP1, CNTF

Gene list: 9505BIK
Pancreatic Adenocarcinoma cell line (Cancer Dependency Map)
Link: https://depmap.org/portal/cell_line/ACH-001999
